# IL1RL1 Protein, Human

Organism: Homo sapiens
Source: Enrichr library PhenGenI Association 2021
Set type: genes mapped to variants associated with a trait
Resource: https://www.ncbi.nlm.nih.gov/gap/phegeni

Genes (10):
DENND1B, IL18RAP, IL1R1, IL33R, IL36R, LINC01254, LMO4, RNA5SP450, RPL36AP10, SLC9A4
